Organism: Mus musculus
Source: miEAA, GO Annotations indirect mature

microRNAs (11):
mmu-miR-1191a, mmu-miR-124-3p, mmu-miR-291a-5p, mmu-miR-291b-5p, mmu-miR-3087-3p, mmu-miR-3110-5p, mmu-miR-320-3p, mmu-miR-3470b, mmu-miR-511-3p, mmu-miR-5125, mmu-miR-804

microRNA set: natural killer cell degranulation (GO:0043320)
